Set: Orthostatic intolerance
Species: Homo sapiens
Database: Enrichr library Rare Diseases GeneRIF Gene Lists
Set type: genes associated with a disease
Resource: https://www.ncbi.nlm.nih.gov/gene/about-generif

Genes (48):
KCNE3, NOS1, TTR, KCNH2, GNAS, DBH, ABCB1, SNCA, TNFRSF1A, NFKB1, EDN1, CHGA, MAPT, AGT, SLC6A2, SLC6A4, NEDD4L, AVP, KCNMA1, ADRA2C, AGTR1, RGS2, ADRA2B, ACE, NPPC,
INHBB, NPPB, ADRA2A, KCNMB1, ADORA2A, GAL, ACE2, ADRB2, ADRB1, NOS2, ADRA1A, GNAT1, CRP, JUN, COMT, GNB3, IL6, GNG2, GPR174, NOS3, EDNRA, ECE1, SLC44A1
